# grm6

Organism: Homo sapiens
Source: Harmonizome dataset GeneRIF Biological Term Annotations
Set type: biological term
Association: gene-biological term associations from literature-supported statements describing functions of genes
Measurement: association by literature curation

glutamate receptor, metabotropic 6. L-glutamate is the major excitatory neurotransmitter in the central nervous system and activates both ionotropic and metabotropic glutamate receptors. Glutamatergic neurotransmission is involved in most aspects of normal brain function and can be perturbed in many neuropathologic conditions. The metabotropic glutamate receptors are a family of G protein-coupled receptors, that have been divided into 3 groups on the basis of sequence homology, putative signal transduction mechanisms, and pharmacologic properties. Group I includes GRM1 and GRM5 and these receptors have been shown to activate phospholipase C. Group II includes GRM2 and GRM3 while Group III includes GRM4, GRM6, GRM7 and GRM8. Group II and III receptors are linked to the inhibition of the cyclic AMP cascade but differ in their agonist selectivities. [provided by RefSeq, Feb 2012] (NCBI Entrez Gene Database, 2916)

Genes (7):
- CACNA1F (calcium voltage-gated channel subunit alpha1 F)
- MYOCD (myocardin)
- TRPM1 (transient receptor potential cation channel subfamily M member 1)
- GRM6 (glutamate metabotropic receptor 6)
- GRK1 (G protein-coupled receptor kinase 1)
- ABCA4 (ATP binding cassette subfamily A member 4)
- NYX (nyctalopin)
